Phenotype: Hepatic calcification
Species: Homo sapiens
Database: Human Phenotype Ontology gene annotations
Description: The presence of abnormal calcium deposition in the liver.
Identifier: HP:0006559
Synonyms: Liver calcifications
Parent terms: is a Ectopic calcification; is a Abnormal liver morphology

Genes with this phenotype in their diseases (6):
- RRAGD (Ras related GTP binding D): Kidney tubulopathy-dilated cardiomyopathy syndrome (ORPHA:73224, frequent)
- LBR (lamin B receptor): Greenberg dysplasia (OMIM:215140)
- CPT2 (carnitine palmitoyltransferase 2): carnitine palmitoyl transferase II deficiency, neonatal form (OMIM:608836, 1/2); Carnitine palmitoyl transferase II deficiency, neonatal form (ORPHA:228308, occasional)
- ABCC6 (ATP binding cassette subfamily C member 6): Generalized arterial calcification of infancy (ORPHA:51608, very frequent)
- LYN (LYN proto-oncogene, Src family tyrosine kinase): autoinflammatory disease, systemic, with vasculitis (OMIM:620376, 1/1)
- ENPP1 (ectonucleotide pyrophosphatase/phosphodiesterase 1): Generalized arterial calcification of infancy (ORPHA:51608, very frequent)
